Transcription factor: ZNF785 (zinc finger protein 785)
Species: Homo sapiens
Database: ChEA3 tissue library, muscle
Content: genes co-expressed with the factor in samples of this tissue

Co-expressed genes (300):
SCIMP, ZNF891, IQANK1, CROCCP3, C2orf92, SMIM31, SRARP, RP11-515E23.1, INSL6, ZNF765, SLC44A3-AS1, DFFB, SIGLEC10, CHST12, CATSPERB, GTF2IP7, POLR1HASP, CCDC180, ZNF19, LILRA2, RP11-507M3.1, PIGL, ZNF383, SPN, CCDC200,
RHEX, PDP2, BX004987.1, FER1L5, HMGN2P46, ZNF345, FRRS1L, CFAP92, CFAP74, ZNF793, LRRC74B, SIGLEC11, CDC20B, MACROD2, RP11-58E21.1, ZNF605, CHST6, ZNF70, CHRM5, HLA-L, CAPS, MACC1, SSTR2, ZNF549, DUOX1,
TCTN2, SLC35E3, YIPF4, CATSPERG, LAT, BMS1P1, ZNF506, ZNF529, GOLGA8R, KIF6, LASP1NB, SLC28A2, TSPAN10, SLC26A8, ZNF347, RP11-111M22.2, TPTEP1, ZNF674, ANKRD20A5P, CSPG4P12, RP11-526A4.1, CATSPER2, DISP2, IKZF3, ZBTB8B,
SPIRE2, DNAL1, CYP4F8, RP11-381O7.3, SPIB, BCLAF3, ZNF773, DLEU1, AC002429.5, PLPP2, P2RX7, FBXO27, LIMD1, ZNF101, PEX26, HINFP, TPTE2P2, USP49, MRPS17P1, RP11-726G1.1, RP11-252A24.2, FAM153CP, CTD-2026D20.3, ZNF154, TRIM56,
CC2D2B, CARD14, HSD17B2, LILRB4, MTO1, ZNF169, DNAAF1, LAT2, ZNF26, TSLIG3C, AC007040.11, F2RL3, SACK1F, LRRC57, PAAF1, CA5B, FRG1HP, ZNF8, LRIG2, CDKL5, TTC16, ZNF665, GUSBP2, ZNF829, ZNF713,
AC156455.2, WHAMMP3, CECR7, C15orf40, TRIM52, NANOG, EFCAB11, CA5A, RP11-15B24.5, RP11-124L9.2, CFAP221, SLC71A3P, LINC00680, SZT2, RP11-44F14.1, ZNF431, DNM1P51, AC093642.5, SEC14L6, NPFFR1, TMEM236, ATP6AP1L, SMG1P7, GTF2IP12, RILPL2,
HYKK, PPP5D1P, GRM6, ZNF766, ALG14, CNDP1, USP8, CHFR, CTB-134H23.3, RP11-226E21.4, ZNF445, RP11-15G8.1, KIR3DX1, SLC24A4, C2orf81, SCART1, MORN3, FAM221A, KIF27, ZNF382, CTRC, SCLY, SLC38A6, NCMAP, TCF23,
TTYH1, ZNF675, ZC3H12D, ZFP42, ZNF611, ABCB9, SLC25A16, ZNF562, YWHAQP5, GTF2IP20, CCDC32, CNGB1, VPS53, ZNF557, SLC27A5, RP5-1063M23.3, CEP89, UGT1A1, MCF2L2, SAG, FAM227A, CYP4F11, P2RX4, LRRD1, CTD-2206N4.4,
ZNF493, ZNF429, LRCH3, AC110926.4, AC005176.2, EPB41L4A, ALPK1, LINC02210, BP-2189O9.2, PRDM7, KLRK1, GPR37L1, ACBD7, ZNF583, SUZ12P1, ZFP14, CFAP70, FBXO24, LRRC37BP1, GFI1B, RSKR, UBE2Q2P1, ZBTB8A, RP11-455G16.1, RP11-307A17.2,
OR7D2, ASRGL1, SFXN2, SYNE4, FAM106A, BCAS4, PROM2, C12orf60, ZNF814, MAGI2, SNX18P3, NOX5, GYG2P1, CYP2B7P, RP11-1023L17.1, CYP3A5, FBXL20, C12orf76, GAN, RP1-76C18.1, PAH, ZNF225, PINLYP, HCAR1, TTC6,
SPP2, ZNF483, RP3-454G6.2, SERTAD4BP, SLC22A25, ZNF527, ZNF37A, CLN3, RP11-646I6.3, RP11-586D19.1, RPAP2, MYO15A, NOPCHAP1, ATXN3, RP11-10O17.1, PKD1L2, CCL22, GABPB2, SLFN12L, IDO2, AC005281.1, SCG3, CPHL1P, RBM28, MUCL3,
RP11-9J18.1, SEC14L3, PDE6A, CCDC30, PSD4, ZNF44, POLN, TPCN2, RP11-47I22.4, HELB, CRYBB2P1, PLEKHD1, ERVW-1, MARVELD3, HTRA4, ALG11, WDR31, MTCO1P25, SLC5A5, EFCAB3, ATP9B, VWA5B1, ACSF3, SLC25A45, LAIR1
